granulocyte-macrophage colony-stimulating factor signaling pathway
Canis lupus familiaris, Gene Ontology annotations

The series of molecular signals initiated by the binding of the cytokine granulocyte macrophage colony-stimulating factor (GM-CSF) to its receptor on the surface of a target cell, and ending with the regulation of a downstream cellular process, e.g. transcription. GM-CSF binds to a heterodimer receptor (CSF2R) consisting of an alpha ligand-binding subunit, and a common beta subunit that is shared with other cytokine receptors.

Identifier: GO:0038157
Synonyms: CSF2 signaling pathway; GM-CSF receptor signaling pathway; GM-CSF signaling pathway; granulocyte-macrophage colony-stimulating factor receptor signaling pathway
Parent terms: is a cytokine-mediated signaling pathway
Aspect: biological process
Evidence codes: IBA biological aspect of ancestor; IEA electronic annotation

Genes annotated directly (3):
- CSF2 (colony stimulating factor 2): involved in, IEA
- CSF2RB (colony stimulating factor 2 receptor subunit beta): involved in, IBA; IEA
- JAK2 (Janus kinase 2): involved in, IEA
